Organism: Homo sapiens
Source: Enrichr library DisGeNET
Set type: genes associated with a disease
Resource: https://www.disgenet.org

Genes (13):
ATF1 CREB1 DDIT3 DES ERG ETFA EWSR1 FUS GDNF MET MITF MUC1 TFE3

Gene set: Histiocytoma, Angiomatoid Fibrous
